Organism: Homo sapiens
Source: MSigDB 2026.2.Hs, Human Phenotype Ontology

Members (121):
- ADA (adenosine deaminase)
- AK2 (adenylate kinase 2)
- ALG12 (ALG12 alpha-1,6-mannosyltransferase)
- ARHGEF1 (Rho guanine nucleotide exchange factor 1)
- ATM (ATM serine/threonine kinase)
- ATP11A (ATPase phospholipid transporting 11A)
- B2M (beta-2-microglobulin)
- BACH2 (BACH transcriptional regulator 2)
- BTK (Bruton tyrosine kinase)
- CARD11 (caspase recruitment domain family member 11)
- CARD9 (caspase recruitment domain family member 9)
- CASP10 (caspase 10)
- CBLB (Cbl proto-oncogene B)
- CD19 (CD19 molecule)
- CD3D (CD3 delta subunit of T-cell receptor complex)
- CD3E (CD3 epsilon subunit of T-cell receptor complex)
- CD3G (CD3 gamma subunit of T-cell receptor complex)
- CD40LG (CD40 ligand)
- CD79A (CD79a molecule)
- CD79B (CD79b molecule)
- CD81 (CD81 molecule)
- CDCA7 (cell division cycle associated 7)
- COPG1 (coat protein complex I subunit gamma 1)
- COPZ1 (coat protein complex I subunit zeta 1)
- CTNNBL1 (catenin beta like 1)
- CTPS1 (CTP synthase 1)
- DCLRE1B (DNA cross-link repair 1B)
- DCLRE1C (DNA cross-link repair 1C)
- DOCK8 (dedicator of cytokinesis 8)
- ELF4 (E74 like ETS transcription factor 4)
- FAS (Fas cell surface death receptor)
- FASLG (Fas ligand)
- FCHO1 (FCH and mu domain containing endocytic adaptor 1)
- FLT3LG (fms related receptor tyrosine kinase 3 ligand)
- FLVCR1 (FLVCR choline and heme transporter 1)
- FNIP1 (folliculin interacting protein 1)
- GATA2 (GATA binding protein 2)
- GFI1 (growth factor independent 1 transcriptional repressor)
- HELLS (helicase, lymphoid specific)
- HYOU1 (hypoxia up-regulated 1)
- ICOS (inducible T cell costimulator)
- ICOSLG (inducible T cell costimulator ligand)
- IGHM (immunoglobulin heavy constant mu)
- IGLL1 (immunoglobulin lambda like polypeptide 1)
- IKBKB (inhibitor of nuclear factor kappa B kinase subunit beta)
- IKBKG (inhibitor of nuclear factor kappa B kinase regulatory subunit gamma)
- IKZF1 (IKAROS family zinc finger 1)
- IKZF2 (IKAROS family zinc finger 2)
- IKZF3 (IKAROS family zinc finger 3)
- IL21 (interleukin 21)
- IL27RA (interleukin 27 receptor subunit alpha)
- IL2RA (interleukin 2 receptor subunit alpha)
- IL2RG (interleukin 2 receptor subunit gamma)
- IL6R (interleukin 6 receptor)
- IRAK4 (interleukin 1 receptor associated kinase 4)
- IRF1 (interferon regulatory factor 1)
- IRF2BP2 (interferon regulatory factor 2 binding protein 2)
- IRF4 (interferon regulatory factor 4)
- ITPR3 (inositol 1,4,5-trisphosphate receptor type 3)
- IVNS1ABP (influenza virus NS1A binding protein)
- JAK3 (Janus kinase 3)
- KDM6A (lysine demethylase 6A)
- KMT2D (lysine methyltransferase 2D)
- KNSTRN (kinetochore localized astrin (SPAG5) binding protein)
- LAT (linker for activation of T cells)
- LCP2 (lymphocyte cytosolic protein 2)
- LRBA (LPS responsive beige-like anchor protein)
- LYN (LYN proto-oncogene, Src family tyrosine kinase)
- MAN2B2 (mannosidase alpha class 2B member 2)
- MAP3K14 (mitogen-activated protein kinase kinase kinase 14)
- MCM10 (minichromosome maintenance 10 replication initiation factor)
- MS4A1 (membrane spanning 4-domains A1)
- MYD88 (MYD88 innate immune signal transduction adaptor)
- MYSM1 (Myb like, SWIRM and MPN domains 1)
- NBN (nibrin)
- NCKAP1L (NCK associated protein 1 like)
- NFKB2 (nuclear factor kappa B subunit 2)
- NFKBIA (NFKB inhibitor alpha)
- NHEJ1 (non-homologous end joining factor 1)
- PIK3CD (phosphatidylinositol-4,5-bisphosphate 3-kinase catalytic subunit delta)
- PIK3R1 (phosphoinositide-3-kinase regulatory subunit 1)
- PLCG2 (phospholipase C gamma 2)
- POLD1 (DNA polymerase delta 1, catalytic subunit)
- POLD3 (DNA polymerase delta 3, accessory subunit)
- POMP (proteasome maturation protein)
- PRIM1 (DNA primase subunit 1)
- PRKCD (protein kinase C delta)
- PRKDC (protein kinase, DNA-activated, catalytic subunit)
- PTCRA (pre T cell antigen receptor alpha)
- PTPRC (protein tyrosine phosphatase receptor type C)
- RAC2 (Rac family small GTPase 2)
- RAG1 (recombination activating 1)
- RAG2 (recombination activating 2)
- RASGRP1 (RAS guanyl releasing protein 1)
- RC3H1 (ring finger and CCCH-type domains 1)
- REL (REL proto-oncogene, NF-kB subunit)
- RFX5 (regulatory factor X5)
- RIPK1 (receptor interacting serine/threonine kinase 1)
- RNU6ATAC (RNA, U6atac small nuclear)
- SASH3 (SAM and SH3 domain containing 3)
- SEC61A1 (SEC61 translocon subunit alpha 1)
- SH2D1A (SH2 domain containing 1A)
- SLC39A7 (solute carrier family 39 member 7)
- SOCS1 (suppressor of cytokine signaling 1)
- SP110 (SP110 nuclear body protein)
- SPI1 (Spi-1 proto-oncogene)
- STAT1 (signal transducer and activator of transcription 1)
- SYK (spleen associated tyrosine kinase)
- TBX2 (T-box transcription factor 2)
- TCF3 (transcription factor 3)
- TET2 (tet methylcytosine dioxygenase 2)
- TLR8 (toll like receptor 8)
- TNFRSF9 (TNF receptor superfamily member 9)
- TOM1 (target of myb1 membrane trafficking protein)
- TOP2B (DNA topoisomerase II beta)
- TRNT1 (tRNA nucleotidyl transferase 1)
- UNC119 (unc-119 lipid binding chaperone)
- WDR1 (WD repeat domain 1)
- XIAP (X-linked inhibitor of apoptosis)
- ZAP70 (zeta chain of T cell receptor associated protein kinase 70)
- ZBTB24 (zinc finger and BTB domain containing 24)

Set: HP_ABNORMAL_B_CELL_MORPHOLOGY
Abnormal B cell morphology. A structural abnormality of B cells. [https://orcid.org/0000-0002-0736-9199, PMID:18725575]
Exact source: HP:0002846
